Organism: Homo sapiens
Source: miEAA, miRWalk GO mature

microRNAs (17):
hsa-miR-887-3p, hsa-miR-10a-5p, hsa-miR-106b-5p, hsa-miR-16-5p, hsa-miR-26b-5p, hsa-miR-155-5p, hsa-miR-29c-3p, hsa-miR-215-5p, hsa-miR-197-3p, hsa-miR-193b-3p, hsa-miR-1-3p, hsa-miR-30e-5p, hsa-miR-192-5p, hsa-miR-615-3p, hsa-miR-484, hsa-miR-30d-5p, hsa-miR-421

microRNA set: GO0046653 tetrahydrofolate metabolic process
